Disease: Vitiligo
Species: Homo sapiens
Database: Comparative Toxicogenomics Database
Identifier: MESH:D014820

Marker or mechanism genes (17):
- BACH2 (BACH transcriptional regulator 2): PMID 22561518
- CASP7 (caspase 7): PMID 22561518
- CCR6 (C-C motif chemokine receptor 6): PMID 20526340
- CD44 (CD44 molecule (IN blood group)): PMID 22561518
- CD80 (CD80 molecule): PMID 22561518
- CLNK (cytokine dependent hematopoietic cell linker): PMID 22561518
- FOXP1 (forkhead box P1): PMID 20526340
- IFIH1 (interferon induced with helicase C domain 1): PMID 22561518
- IKZF4 (IKAROS family zinc finger 4): PMID 22561518
- IL1A (interleukin 1 alpha): PMID 28836394
- MC1R (melanocortin 1 receptor): PMID 22561518
- NFE2L2 (NFE2 like bZIP transcription factor 2): PMID 28836394
- PIK3R1 (phosphoinositide-3-kinase regulatory subunit 1): PMID 28836394
- SH2B3 (SH2B adaptor protein 3): PMID 22561518
- SLA (Src like adaptor): PMID 22561518
- TNF (tumor necrosis factor): PMID 28836394
- TOB2 (transducer of ERBB2, 2): PMID 22561518
